Organism: Xenopus laevis
Source: Alliance of Genome Resources disease annotations
Evidence codes: IEA electronic annotation

Associated genes (3):
- nphp1.L (nephronophthisis 1 (juvenile) L homeolog): implicated via orthology, IEA based on NPHP1 (Hsa)
- nphp4.2.L (nephronophthisis 4, gene 2 L homeolog): implicated via orthology, IEA based on NPHP4 (Hsa)
- ahi1.L (Abelson helper integration site 1 L homeolog): implicated via orthology, IEA based on AHI1 (Hsa)

Disease: Joubert syndrome 4
A Joubert syndrome that has material basis in deletions of the NPHP1 gene on chromosome 2q13.
Identifier: DOID:0110999
Synonyms: JBTS4; Joubert syndrome with renal defect
Parent terms: is a Joubert syndrome; is a cystic kidney disease; is a retinal degeneration
